TBX3 (T-box transcription factor 3)
Homo sapiens, ChEA3, ARCHS4 co-expression library

Content: the 300 genes whose expression follows the factor's most closely across public RNA-seq samples

Co-expressed genes (300):
ADAMTS1, HDLBP, MME, FOLH1, RRBP1, FRMD6, LAMC1, STEAP2, ADGRA2, FKBP10, MYO1C, SP6, MXRA8, ERVV-2, SH3PXD2A, COL6A2, CNOT12, ERGIC1, COL6A3, TEAD3, LAMB1, LAMB2, EXT1, TWIST2, NFIX,
COL6A1, COBLL1, DDR2, NID1, ERVV-1, PCOLCE, EMILIN1, SYDE1, NKX3-1, MYLK, WNT5A, SVEP1, TRAM2, CD248, VASN, SMAD6, MAOA, PDGFRB, CAVIN1, CLMP, TEAD1, CDC42BPB, CCND1, CRIM1, SLC12A4,
MMP2, CKAP4, EVC, SH3BP4, NIBAN2, GATA2, SEC61A1, AMOTL2, VEGFC, HAND2, KLK4, EPAS1, AIDA, CALD1, FOXA1, CTNND1, PTK7, CGA, MRC2, PGF, IRS1, RAD23B, TMPRSS2, SLC45A3, FSTL1,
PSG5, PARVA, CYP11A1, P4HB, MSX2, DLG5, SERPINH1, GREM1, COL12A1, COL1A1, SCARF2, SMTN, ITGB1, NID2, FOXF1, GNA11, EFEMP2, ATP2B4, CREB3L2, TIMP2, SLC39A7, TRNP1, NDST1, MRGPRF, TRIO,
ATP8B1, TANC1, SORD, FBN1, EIF4G1, MYOF, FN1, PTPRF, TM9SF3, COL16A1, CANT1, MKX, ACACA, EHD2, SNX33, SPON2, KLK3, IGFBP4, DLC1, ZNF664, KANK2, MLEC, CREB3L1, NFIC, ADAM33,
PSG4, AR, COL5A1, BPNT2, GNG12, UNC5B, GTF3C1, BDKRB2, IL1R1, PXDN, LOXL2, ADGRG6, IL6ST, DAG1, SEC16A, PRRX1, ADCY6, ABL1, RAB11FIP5, PLXNB2, WNT5B, ARHGEF17, TPM4, BLTP2, DAB2,
TWIST1, EPS8L2, AMOTL1, NHSL3, ANTXR1, CDH11, SETD7, NFE2L1, RHBDF1, DOCK1, COL1A2, USP53, SLC9A1, GANAB, ZC3H7B, BCAR1, SHROOM3, PLOD1, FLNB, FBLN1, ANKRD52, SLC38A2, SSTR1, CALU, MLLT1,
AFF4, LRRC59, KLK2, FGFRL1, JCAD, BMP1, FAM120A, FERMT2, NRP1, MPZL1, RAI14, ACTN1, LZTS2, KIRREL1, AKT1S1, FBLN2, CD151, TSPAN9, HOXA11, CSRP1, LOX, PSG6, COL4A2, RASA1, DVL3,
GRHL2, KIF1C, MYL9, LIMA1, ASPH, GCN1, MMP14, CHPF2, MPRIP, CCDC85C, NR5A1, DOK4, LRP1, OSR2, MXRA5, OXTR, KDELR2, CCN1, ST3GAL1, DPP4, NBL1, SLC39A14, CYBRD1, TAOK2, NFATC4,
LMAN1, SH3D19, LRP5, PAMR1, ERBB3, ISM2, FOXL1, ITPRIPL2, PTPN21, HSD3B1, HOXA13, SLIT3, NFAT5, PALM2AKAP2, MARVELD1, CYTH3, STS, PLCB3, LOXL1, HAND1, SDF4, MGAT4B, PRAC1, ID1, RCN3,
GAS6, STEAP1, C1R, SEMA3B, SUPT6H, MCFD2, ZDHHC5, FGF5, DQX1, LGALS13, NETO1, ATN1, PCDH18, HOXB13, CPZ, PTPRK, RAI1, ADAM12, COL15A1, TRIM60P10Y, NMTRS-TGA3-1, IGHD1-1, IGHD1-14, IGHD1-20, IGHD1-26,
IGHD1-7, IGHD1OR15-1A, IGHD1OR15-1B, IGHD2-21, IGHD4-11, IGHD4-17, IGHD4-23, IGHD4-4, IGHD4OR15-4A, IGHD4OR15-4B, IGHD5-12, IGHD5-18, IGHD5-24, IGHD5-5, IGHD5OR15-5A, IGHD5OR15-5B, IGHD6-13, IGHD6-19, IGHD6-25, IGHD6-6, IGHD7-27, IGHVIII-22-2, TRBD1, TRDD1, TRDD2
